Set: cell adhesion molecules
Species: Homo sapiens
Database: Harmonizome dataset GAD Gene-Disease Associations
Description: disease cluster belonging to disease group cardiovascular (Genetic Association Database)
Set type: disease
Association: gene-disease associations curated from genetic association studies
Measurement: genetic association by data aggregation from genome-wide association and other genetic association studies

Genes (49):
- AQP10 (aquaporin 10)
- ARID1B (AT-rich interaction domain 1B)
- ATG5 (autophagy related 5)
- ATP8B2 (ATPase phospholipid transporting 8B2)
- CATSPERE (catsper channel auxiliary subunit epsilon)
- CLDN10 (claudin 10)
- CLEC4M (C-type lectin domain family 4 member M)
- CNIH3 (cornichon family AMPA receptor auxiliary protein 3)
- CNTNAP5 (contactin associated protein family member 5)
- COBL (cordon-bleu WH2 repeat protein)
- CSMD1 (CUB and Sushi multiple domains 1)
- CTNNA2 (catenin alpha 2)
- CYBA (cytochrome b-245 alpha chain)
- DPYS (dihydropyrimidinase)
- EEF1E1 (eukaryotic translation elongation factor 1 epsilon 1)
- EPB41L4A (erythrocyte membrane protein band 4.1 like 4A)
- FAM178B (family with sequence similarity 178 member B)
- FGF12 (fibroblast growth factor 12)
- GNAL (G protein subunit alpha L)
- GRIN2B (glutamate ionotropic receptor NMDA type subunit 2B)
- H1-8 (H1.8 linker histone)
- ITGA11 (integrin subunit alpha 11)
- MEOX2 (mesenchyme homeobox 2)
- MOXD1 (monooxygenase DBH like 1)
- MSRA (methionine sulfoxide reductase A)
- MYT1L (myelin transcription factor 1 like)
- NAV2 (neuron navigator 2)
- NGEF (neuronal guanine nucleotide exchange factor)
- NKAIN2 (sodium/potassium transporting ATPase interacting 2)
- ODAD2 (outer dynein arm docking complex subunit 2)
- PON1 (paraoxonase 1)
- PPP1R9A (protein phosphatase 1 regulatory subunit 9A)
- PRKD1 (protein kinase D1)
- PRMT8 (protein arginine methyltransferase 8)
- PSMD3 (proteasome 26S subunit, non-ATPase 3)
- PTPRG (protein tyrosine phosphatase receptor type G)
- RAB31 (RAB31, member RAS oncogene family)
- ROBO2 (roundabout guidance receptor 2)
- RORC (RAR related orphan receptor C)
- RYBP (RING1 and YY1 binding protein)
- SORCS3 (sortilin related VPS10 domain containing receptor 3)
- SVIL (supervillin)
- TBC1D1 (TBC1 domain family member 1)
- TNIK (TRAF2 and NCK interacting kinase)
- VANGL1 (VANGL planar cell polarity protein 1)
- XYLT1 (xylosyltransferase 1)
- ZDHHC21 (zDHHC palmitoyltransferase 21)
- ZNF423 (zinc finger protein 423)
- ZNF57 (zinc finger protein 57)
